Organism: Drosophila melanogaster
Source: FlyEnrichr library GO Biological Process 2018
Set type: genes annotated to a Gene Ontology biological process

Genes (134):
REPTOR-BP, CG17440, CG12071, CG17806, odd, Su(H), Hsf, lig, arm, nsl1, Iswi, Blm, lolal, MED16, CG17328, pan, Snr1, ssp, Dref, trr, mirr, da, Asx, Camta, Nipped-B,
CG3630, Rbfox1, atms, Cfp1, l(1)sc, not, Lim1, lola, Trl, REPTOR, cyc, run, trx, e(y)3, Dll, CG10555, Sgf11, EcR, sug, CG3328, Nf-YB, Utx, Hcf, Pcl, retn,
CG2113, Kdm5, scf, pnt, vis, e(y)2, ac, cad, CG11710, Deaf1, TP53INP, dl, dmpd, Eip93F, esg, Bap55, E2f1, gcm, dsx, Wbp2, Eaf, dgrn, Sec13, drm, Bap111,
hb, Su(var)205, usp, Bx, Nup75, disco, Myb, Brms1, CG5641, D, Xpd, ovo, Daxx, C15, SREBP, brm, fry, CG32767, Bap60, ara, NC2alpha, Clk, TFAM, MESR4, achi,
osa, Pdp1, Mitf, Rtf1, zfh2, mor, Pph13, bowl, N, NC2beta, ey, Chi, hep, pnr, z, Brca2, CrebA, chm, L, srp, tin, CG1602, CG8944, p53, Myc,
MED30, sna, foxo, zld, CG7691, Bap170, Nf-YA, sob, CG3347

Gene set: positive regulation of nucleic acid-templated transcription (GO:1903508)
